Organism: Homo sapiens
Source: Harmonizome dataset GO Biological Process Annotations 2015
Set type: biological process

Genes (13):
MET, BCL9, MYOD1, SORT1, AVPR1A, MEF2C, HACD1, KLHL40, BARX2, SHH, SKI, SIX4, MYEF2

Gene list: myotube differentiation
The process in which a relatively unspecialized cell acquires specialized features of a myotube cell. Myotube differentiation starts with myoblast fusion and the appearance of specific cell markers (this is the cell development step). Then individual myotubes can fuse to form bigger myotubes and start to contract. Myotubes are multinucleated cells that are formed when proliferating myoblasts exit the cell cycle, differentiate and fuse. (Gene Ontology, GO_0014902)
Link: http://amigo.geneontology.org/amigo/term/GO:0014902
